GO term: positive regulation of type I interferon production
Species: Mus musculus
Database: Gene Ontology annotations
Description: Any process that activates or increases the frequency, rate, or extent of type I interferon production. Type I interferons include the interferon-alpha, beta, delta, episilon, zeta, kappa, tau, and omega gene families.
Identifier: GO:0032481
Synonyms: positive regulation of type I IFN production; up regulation of type I interferon production; up-regulation of type I interferon production; upregulation of type I interferon production
Parent terms: is a positive regulation of cytokine production; is a regulation of type I interferon production
Regulates: positively regulates type I interferon production
Child terms with annotated genes: positive regulation of interferon-alpha production (28); positive regulation of interferon-beta production (52)
Aspect: biological process
Evidence codes: IBA biological aspect of ancestor; IDA direct assay; IEA electronic annotation; IGI genetic interaction; IMP mutant phenotype; ISO sequence orthology; ISS sequence or structural similarity

Genes annotated directly (30):
- Garin5a (golgi associated RAB2 interactor 5A): involved in, IDA PMID:28930687
- Clec12a (C-type lectin domain family 12, member a): involved in, IMP PMID:31451663
- Usp22 (ubiquitin specific peptidase 22): acts upstream of or within, ISO | involved in, IEA; ISO
- Zc3hav1 (zinc finger CCCH type, antiviral 1): acts upstream of or within, IDA PMID:21102435
- Ticam2 (TIR domain containing adaptor molecule 2): involved in, IBA; ISO
- Cgas (cyclic GMP-AMP synthase): acts upstream of or within, ISO | involved in, IDA PMID:24077100; IDA PMID:28759028; IDA PMID:28759889; ISS; 3 more
- Trim28 (tripartite motif-containing 28): involved in, ISS; IEA; ISO
- Sting1 (stimulator of interferon response cGAMP interactor 1): acts upstream of or within, ISO | involved in, IDA PMID:26669264; IDA PMID:27324217; IDA PMID:29973723; IEA; 2 more
- Tlr3 (toll-like receptor 3): acts upstream of or within, IDA (positively regulates type I interferon production) PMID:18207576
- Zcchc3 (zinc finger, CCHC domain containing 3): involved in, IMP PMID:30135424; IBA
- Irf1 (interferon regulatory factor 1): involved in, IMP PMID:17018642; IDA PMID:2208287; IMP PMID:8402903
- Syk (spleen tyrosine kinase): involved in, IMP PMID:22078883
- Irf7 (interferon regulatory factor 7): acts upstream of or within, IGI with Nmi PMID:23956435 | involved in, IDA PMID:22095711; IDA PMID:27129230; IEA; ISO
- Ticam1 (TIR domain containing adaptor molecule 1): acts upstream of or within, IMP (positively regulates type I interferon production) PMID:12872135; ISO | involved in, IBA; IEA; ISO
- Plcg2 (phospholipase C, gamma 2): involved in, IMP PMID:22078883
- Tbk1 (TANK-binding kinase 1): acts upstream of or within, ISO | involved in, IBA; IEA; ISO
- Cd14 (CD14 antigen): involved in, IMP PMID:22078883
- Ikbke (inhibitor of kappaB kinase epsilon): acts upstream of or within, ISO | involved in, IBA; IEA; ISO
- Irf3 (interferon regulatory factor 3): involved in, IDA PMID:30842237; IDA PMID:39719712; ISS; IEA; 1 more
- Dhx58 (DExH-box helicase 58): involved in, IMP PMID:20080593
- Gsk3b (glycogen synthase kinase 3 beta): involved in, IDA PMID:39719712
- Traf6 (TNF receptor-associated factor 6): involved in, IDA PMID:15361868
- Rab2b (RAB2B, member RAS oncogene family): involved in, IDA PMID:28930687
- Xiap (X-linked inhibitor of apoptosis): involved in, IEA
- Dhx33 (DEAH-box helicase 33): involved in, IMP PMID:24037184
- Irf5 (interferon regulatory factor 5): involved in, ISS; IEA; ISO
- Pqbp1 (polyglutamine binding protein 1): involved in, ISS; IEA; ISO
- Gapdh (glyceraldehyde-3-phosphate dehydrogenase): involved in, ISS; ISO
- Traf3 (TNF receptor-associated factor 3): acts upstream of or within, ISO | involved in, IEA; ISO
- Mavs (mitochondrial antiviral signaling protein): acts upstream of or within, IMP PMID:18780793; ISO | involved in, ISO

Genes annotated directly: acts upstream of or within, ISO | involved in, ISO (5):
- Ddx3x (DEAD box helicase 3, X-linked)
- Kpna2 (karyopherin subunit alpha 2)
- Tank (TRAF family member-associated Nf-kappa B activator)
- Traf3ip3 (TRAF3 interacting protein 3)
- Uap1 (UDP-N-acetylglucosamine pyrophosphorylase 1)

Genes annotated directly: involved in, ISO (5):
- Irak1 (interleukin-1 receptor-associated kinase 1)
- Ptpn22 (protein tyrosine phosphatase, non-receptor type 22 (lymphoid))
- Gapdhrt (glyceraldehyde-3-phosphate dehydrogenase, retrotransposed)
- Gapdhrt2 (glyceraldehyde-3-phosphate dehydrogenase, retrotransposed 2)
- Trim15 (tripartite motif-containing 15)

Genes annotated directly: involved in, IEA; ISO (4):
- Pbld2 (phenazine biosynthesis-like protein domain containing 2)
- G3bp1 (G3BP stress granule assembly factor 1)
- Pbld1 (phenazine biosynthesis-like protein domain containing 1)
- Myd88 (myeloid differentiation primary response gene 88)

Genes annotated directly: acts upstream of or within, ISO (16):
- Kat8 (K(lysine) acetyltransferase 8)
- Ddx41 (DEAD box helicase 41)
- Tlr9 (toll-like receptor 9)
- Siglec1 (sialic acid binding Ig-like lectin 1, sialoadhesin)
- Tab1 (TGF-beta activated kinase 1/MAP3K7 binding protein 1)
- Tyrobp (TYRO protein tyrosine kinase binding protein)
- Steep1 (STING1 ER exit protein 1)
- Ptpn11 (protein tyrosine phosphatase, non-receptor type 11)
- Banf1 (BAF nuclear assembly factor 1)
- Trim27 (tripartite motif-containing 27)
- Btk (Bruton agammaglobulinemia tyrosine kinase)
- Cul3 (cullin 3)
- Klhl22 (kelch-like 22)
- Map3k7 (mitogen-activated protein kinase kinase kinase 7)
- Xaf1 (XIAP associated factor 1)
- Rbx1 (ring-box 1)

Further genes annotated to more specific terms (44):
Nmbr Oas1h Oas1a Hmgb1 Mmp12 Oas1c Trim56 Ifnar1 Tomm70a Tradd Riok3 Oas2 Setd2 Polr3a Oas1e Trim65 Arrdc4 Oas1f Polr3c Ifih1 Isg15 Hspd1 Rnf135 Tlr7 Tlr8
Tlr2 Polr3f Oas3 Hmgb2 Zbtb20 Flt3 Dhx35 Chuk Hsp90aa1 Stat1 Dhx9 Polr3d Rigi Dhx36 Tlr4 Polr3b Nmb Oas1d Polr3g
